# IRX3 (iroquois homeobox 3)

Organism: Homo sapiens
Source: ChEA3 tissue library, adipose
Content: genes co-expressed with the factor in samples of this tissue

Co-expressed genes (300):
KCTD17, ABHD17C, SYDE1, IER5L, TGFB1I1, SCARF2, HOMER3, SRC, SLC6A9, TRPV4, WNK4, IRX5, WRNIP1, NXN, TICAM1, MEIS3, PAK4, SLC35A2, CLCF1, ELAVL1, ERCC2, CREB3L1, HOXC4, RAI1, SERPINH1,
SOX12, CACNB1, EPHB3, ABTB2, MEN1, GARS1, SORCS2, HNRNPAB, FN1, SNRPB, ALPK2, U2AF2, BRSK1, BASP1, CAMK2N1, CNN2, REXO2, ZNF668, DDAH1, DOK4, MARCKS, VASN, TMEM240, ORAI1, MARCHF4,
FZD8, RELL2, PORCN, TCF3, PFN1, IER5, HOXC5, ZNF628, CARM1, PPM1J, CTPS1, TPBG, GRIN2D, MLLT1, ZNF408, ZNF703, MTHFD2, LRRC73, CHST14, IRAK1, PTBP1, ACOT7, PLOD3, CENPB, PDLIM4,
HNRNPA0, CLEC11A, KCNK2, TMEM250, EFEMP2, RABEP2, SRF, ZNF598, CBX4, GLI2, ZNF579, FLNC, NTNG2, EVA1A, SLC39A4, NREP, STT3A, HOXC6, LOX, TPM2, KLF16, RP11-550F7.1, C9orf50, ULBP2, RCN3,
MYPOP, MANF, ADAT3, KCNG1, VDR, ZNF865, HOXC11, TLCD3A, PTK7, MRC2, SH3GL1, COL16A1, PODNL1, MICAL2, CBS, GNB2, P4HA2, PDLIM7, RAVER1, PPFIA4, COL5A1, PPP1R18, UBALD1, PPP5C, LRRC42,
PRAF2, CKAP4, CANT1, ZNF281, LOXL2, TPM1, POFUT2, TSPAN17, ACTG1, DBN1, EIF2S2, FHL3, SLC7A1, MFAP2, PYCR1, VAV2, P4HB, RP11-196G11.1, SPHK1, CCDC136, ADM2, CBARP, LMO7, CNOT6LP1, TAX1BP3,
FSCN1, CALU, NCS1, SARDH, ERF, SCAMP4, TNFRSF12A, C12orf75, ASNS, MEX3D, INHBE, WNT2, MBOAT7, KIF3C, CLSTN1, NRSN2, CDH11, SLC39A13, CNTNAP1, NLGN2, CDC42EP1, ANKRD34A, CACNA1C, SACK1G, ARPC1B,
SLC16A3, ZNF503, ARHGDIA, KLC2, TM9SF1, CHAC1, NPAS4, RARG, SHMT2, TSHZ3, SLC7A5, FBXL14, CACTIN, POSTN, SPOCK1, PROB1, SLC9A1, MARS1, ZNRF2P1, FKBP10, COL6A2, CITED2, KCTD5, TPM4, FBRS,
CDR2L, NECTIN1, EN1, KCTD15, MXRA8, ARHGAP39, MTX1LP, KHSRP, CAPN1, ETV5, CDC42EP5, SELENOM, RAI14, GPC2, MYDGF, SSTR1, DOHH, UBE2Z, FZD7, QSOX1, SPATA2, FKRP, CCDC74A, IKBIP, GNB3,
FBLIM1, PSD, HMGB3, PPP1R37, TSPAN5, RELA, MARK4, BGN, ZMYND19, EXT1, MMP14, NACC1, LIMK1, GNA11, LSM14B, CPLANE2, TMEM119, P3H3, SH3BP4, TOR1A, COL13A1, RP11-603B24.2, TENM2, RNH1, SERPINB7,
EIF5A, LPCAT1, ITGA5, MIF, ARF6, C11orf24, TMEM121, ARFGAP1, HIF1A, SAMD4B, RPLP1, DENND2B, AJUBA, RGS7, HHIPL1, WDR5, CBX8, LOXL1, APCDD1L, RAB34, PRELID3A, PIP5K1C, EMD, EMILIN1, FOXF1,
BBC3, SPATC1L, COL1A2, RBM42, PLXNA1, EVA1B, DSP, PDLIM2, PRRC2A, UCK2, HK1, SPCS2P4, METRNL, B4GALT2, NAB2, P3H4, RHBDF1, MEX3C, MPG, RUSC2, PSAT1, IRX1, BICD2, THBS1, ELFN1
